Organism: Homo sapiens
Source: GTRD 20.06
Method: at least one ChIP-seq meta-cluster of the factor in the promoter, -1000 to +100 bp from the transcription start site

Bound genes (76):
- LOC112267969 (uncharacterized LOC112267969)
- L3MBTL1 (L3MBTL histone methyl-lysine binding protein 1)
- MIR1299 (microRNA 1299)
- POPDC1 (popeye domain cAMP effector 1)
- AC017104.1
- AC093732.1
- GPR75-ASB3 (GPR75-ASB3 readthrough)
- GAL3ST1 (galactose-3-O-sulfotransferase 1)
- ENSG00000230630
- SNX10 (sorting nexin 10)
- RN7SKP293 (RN7SK pseudogene 293)
- NUP98 (nucleoporin 98 and 96 precursor)
- MYO1E (myosin IE)
- WIPF3 (WAS/WASL interacting protein family member 3)
- ENSG00000263020
- ARHGAP28 (Rho GTPase activating protein 28)
- SNX11 (sorting nexin 11)
- MIR199A2 (microRNA 199a-2)
- MTUS1 (microtubule associated scaffold protein 1)
- GPR75 (G protein-coupled receptor 75)
- PPP1R42 (protein phosphatase 1 regulatory subunit 42)
- CHL1-AS1 (CHL1 antisense RNA 1)
- ASAP1 (ArfGAP with SH3 domain, ankyrin repeat and PH domain 1)
- AGBL4-AS1 (AGBL4 antisense RNA 1)
- LINC00662 (long independently transcribed non-coding RNA 662)
- MIR6882 (microRNA 6882)
- RMDN1 (regulator of microtubule dynamics 1)
- ENSG00000253379
- ENSG00000229046
- MRPL49 (mitochondrial ribosomal protein L49)
- TATDN3 (TatD DNase domain containing 3)
- LOC100421751 (ATPase Na+/K+ transporting subunit beta 3 pseudogene)
- LINC00578 (long independently transcribed non-coding RNA 578)
- SAMD4A (sterile alpha motif domain containing 4A)
- RPL9P3 (ribosomal protein L9 pseudogene 3)
- ENSG00000270982
- LOC101930041 (UDP-glucuronosyltransferase 2B10-like)
- RNA5SP46 (RNA, 5S ribosomal pseudogene 46)
- PABPC1 (poly(A) binding protein cytoplasmic 1)
- GPANK1 (G-patch domain and ankyrin repeats 1)
- NSL1 (NSL1 component of MIS12 kinetochore complex)
- ENSG00000229155
- BCAR1 (BCAR1 scaffold protein, Cas family member)
- SEC61A2 (SEC61 translocon subunit alpha 2)
- ATP13A3 (ATPase 13A3)
- DAB2 (DAB adaptor protein 2)
- NSMF (NMDA receptor synaptonuclear signaling and neuronal migration factor)
- TAFA2 (TAFA chemokine like family member 2)
- MIR466 (microRNA 466)
- ENSG00000163156
- SLF2 (SMC5/6 complex localization factor 2)
- RGL4 (ral guanine nucleotide dissociation stimulator like 4)
- HACL2 (2-hydroxyacyl-CoA lyase 2)
- ENSG00000228928
- ENSG00000197254
- GCC2 (GRIP and coiled-coil domain containing 2)
- LOC124904381 (small nucleolar RNA U3)
- ATG7 (autophagy related 7)
- CSNK2B (casein kinase 2 beta)
- ENSG00000258411
- ENSG00000254702
- INTS9 (integrator complex subunit 9)
- TFRC (transferrin receptor)
- RNU6-185P (RNA, U6 small nuclear 185, pseudogene)
- YWHAZ (tyrosine 3-monooxygenase/tryptophan 5-monooxygenase activation protein zeta)
- CCDC57 (coiled-coil domain containing 57)
- FKBP4 (FKBP prolyl isomerase 4)
- PHKG1 (phosphorylase kinase catalytic subunit gamma 1)
- MAP2K1 (mitogen-activated protein kinase kinase 1)
- LINC02724 (long independently transcribed non-coding RNA 2724)
- ENSG00000280157
- ENSG00000266984
- ENSG00000277611
- TRAJ19 (T cell receptor alpha joining 19 (non-functional))
- GUSBP11 (GUSB pseudogene 11)
- AP000347.2

Factor: SIRT3 (sirtuin 3)
